# primary cerebellar degeneration

Organism: Danio rerio
Source: Alliance of Genome Resources disease annotations
Evidence codes: IEA electronic annotation

A heterogenous group of degenerative syndromes marked by progressive cerebellar dysfunction either in isolation or combined with other neurologic manifestations. Sporadic and inherited subtypes occur. Inheritance patterns include autosomal dominant, autosomal recessive, and X-linked.

Associated genes (11):
- atxn10 (ataxin 10): implicated via orthology, IEA based on ATXN10 (Hsa)
- cacna1aa (calcium voltage-gated channel subunit alpha1 Aa): marker via orthology, IEA based on CACNA1A (Hsa) | implicated via orthology, IEA based on CACNA1A (Hsa)
- cacna1ab (calcium voltage-gated channel subunit alpha1 Ab): implicated via orthology, IEA based on CACNA1A (Hsa) | marker via orthology, IEA based on CACNA1A (Hsa)
- casp7 (caspase 7, apoptosis-related cysteine peptidase): implicated via orthology, IEA based on CASP7 (Hsa)
- optn (optineurin): marker via orthology, IEA based on OPTN (Hsa)
- pitrm1 (pitrilysin metallopeptidase 1): implicated via orthology, IEA based on CYM1 (Sce)
- ppp2r2ba (protein phosphatase 2, regulatory subunit B, beta a): implicated via orthology, IEA based on PPP2R2B (Hsa)
- ppp2r2bb (protein phosphatase 2, regulatory subunit B, beta b): implicated via orthology, IEA based on PPP2R2B (Hsa)
- prkcg (protein kinase C, gamma): implicated via orthology, IEA based on PRKCG (Hsa)
- sil1 (SIL1 nucleotide exchange factor): implicated via orthology, IEA based on SIL1 (Hsa)
- tbp (TATA box binding protein): implicated via orthology, IEA based on TBP (Hsa)

Further genes annotated to more specific terms (215):
dnmt1, coa7, ifng1r, zmp:0000000926, cacna1eb, slc1a5, sptb, atxn1a, becn1, cacnb4a, snx25, pnpla6, slc1a8b, camta1a, aptx, vamp1a, rubcn, tp73, hspa8, tardbpa, ano10b, ttbk2a, msto1, aco2, polg2,
atn1, kars1, ca8, atg5, eef2l2, itpr1a, tubb5, abcb7, hspa1b, tp53rk, vps11, snx14, cacna2d2a, top1mt, atr, ppp2r2ca, tubb4bb, elovl4b, grm1a, tprkb, frmd4a, fgf14, slc9a1a, fxn, atcaya,
tubb2, gfpt2, afg3l2, l2hgdh, slc1a7a, atp8a2, cacna2d2b, bean1, atg7, slc1a3b, slc9a1b, xrcc1, kcnc3b, vps13c, slc1a1, prdx3, baxb, mt-atp6, ano10a, pld3, tmem240a, itm2bb, pmpca, brf1a, tbpl2,
tardbpb, brf1b, aars2, kcnd3, il6, mtpap, mre11a, atxn1b, elovl4a, itpr1b, rnf216, chp1, setx, vldlr, vps41, bik, tdp1, tpp1, nkx6-2, itm2ba, syne1b, polg, syt14a, tgm8, pnpla7b,
ppp2r2d, nup107, emc1, caprin1a, slc1a7b, tmem240b, tubb2b, thap11, tubb4bl, nptx1l, baxa, wdr81, polr3b, zfhx3a, rerea, pum1, eef2a.2, pdyn, wwox, nop56, slc1a4, eef2a.1, grm1b, snx13, cwf19l1,
grid2, zfhx4, ift140, twnk, atxn7l1, mars2, scyl1, atp2b3a, syt14b, gemin5, caprin1b, itpr2, atcayb, rpgrip1l, ankfy1, tp63, camta1b, tp53, uba5, tuba8l2, wdr4, pnkp, dnajc19, coq4, syne1a,
yrdc, vps13d, gdap2, thg1l, atp2b3b, elovl5, s100b, kcnc3a, cacna1g, wdr73, agtr1a, slc1a3a, rfc1, tdp2b, ifng1, gfpt1, rab3ab, zfhx3b, cacnb4b, itpr3, zgc:65894, eef2b, ttbk2b, ppp2r2cb, ccdc88c,
atxn2, sptbn1, pik3r5, tubb4ba, sacs, cacna1bb, trpc3, atm, ufm1, atxn3, th, cacna1ba, sptbn2, skor2, mt-nd1, slc1a6, kcnma1a, coq8ab, kif1ca, slc18a2, ttpa, hdac4, osgep, coq8b, pcna,
kcnma1b, rab3aa, dab1a, fat2, coq8aa, atxn2l, samd9l, nup133, stub1, dab1b, agtr1b, vps13a, ppp2r2ab, vamp1b, hsc70

Identifier: DOID:9277
Synonyms: corticostriatal spinal degeneration; corticostriatal-spinal degenerations; Early Onset Cerebellar Ataxia; Familial Spinocerebellar Degeneration; familial spinocerebellar degenerations; Hereditary Spinocerebellar Degeneration
Parent terms: is a neurodegenerative disease; is a cerebellar disease; is a spinal cord disease; is a Nervous System Heredodegenerative Disorders
Child terms with annotated genes: infantile cerebellar-retinal degeneration (1); neurodevelopmental disorder with cerebellar atrophy and motor dysfunction (1); cerebellar atrophy, developmental delay, and seizures (2); cerebellar atrophy with seizures and variable developmental delay (2); autosomal recessive spinocerebellar ataxia 2 (1); autosomal recessive spinocerebellar ataxia 19 (2); Galloway-Mowat syndrome (8); cerebellar atrophy, visual impairment, and psychomotor retardation (1); Friedreich ataxia (4); olivopontocerebellar atrophy (10); Spinocerebellar Ataxias (210)
